Organism: Homo sapiens
Source: Harmonizome dataset CTD Gene-Disease Associations
Set type: disease
Association: gene-disease associations by manual literature curation
Measurement: association by literature curation

Genes (40):
PLAU, CXCL8, PAPPA, FAS, MAP2K1, MMP2, FOS, TNF, RELA, MMP9, TGFB1, VEGFA, BCL2, GFAP, CASP3, EDN1, AKT1, CAPN2, MAPK1, CKB, CAT, BDNF, BAX, PLA2G4A, CTNNB1,
MAP2K2, SOD2, HGF, IL6, REN, DDIT3, AGT, TNNI3, NGF, JUNB, FGF2, NFKB1, ABCB1, BID, RND2

Gene list: Angina, Unstable
Link: http://ctdbase.org/detail.go?type=disease&acc=MESH:D000789
